Organism: Drosophila melanogaster
Source: Gene Ontology annotations
Aspect: biological process
Evidence codes: IBA biological aspect of ancestor

Genes annotated directly (2):
- CG10257 (uncharacterized protein): involved in, IBA
- CG17019 (uncharacterized protein): involved in, IBA

GO term: negative regulation of extrinsic apoptotic signaling pathway via death domain receptors
Any process that stops, prevents or reduces the frequency, rate or extent of extrinsic apoptotic signaling pathway via death domain receptors.
Identifier: GO:1902042
Synonyms: down regulation of extrinsic apoptotic signaling pathway via death domain receptors; down-regulation of extrinsic apoptotic signaling pathway via death domain receptors; downregulation of extrinsic apoptotic signaling pathway via death domain receptors
Parent terms: is a regulation of extrinsic apoptotic signaling pathway via death domain receptors; is a negative regulation of extrinsic apoptotic signaling pathway
Regulates: negatively regulates extrinsic apoptotic signaling pathway via death domain receptors
